# HP_ABNORMAL_BRAIN_LACTATE_LEVEL_BY_MRS

Organism: Homo sapiens
Source: MSigDB 2026.2.Hs, Human Phenotype Ontology

Abnormal brain lactate level by MRS. A deviation from normal of the level of lactate in the brain identified by magnetic resonance spectroscopy (MRS). []

Members (55):
COG8, COQ4, COX11, COX16, CYP27A1, DNM1L, ECHS1, FARS2, FASTKD5, FBXL4, FDXR, GCSH, GFM2, HPDL, HSD17B10, HTRA2, IARS2, IBA57, ISCA1, ISCA2, KARS1, LIPT2, LYRM4, LYRM7, MECR,
MPV17, MRPL39, MRPS34, MT-CO1, MT-CO2, MT-CO3, MT-ND1, MT-ND4, MT-ND5, MT-ND6, MT-TF, MT-TH, MT-TL1, MT-TQ, MT-TS1, MT-TS2, MT-TW, MTRFR, NDUFAF6, NDUFB7, NFU1, POLRMT, PTPMT1, SDHB, SLC39A8,
SQOR, SUCLG1, SV2A, TEFM, VARS2

Exact source: HP:0025045
